# ZNF440 (zinc finger protein 440)

Organism: Homo sapiens
Source: ChEA3, GTEx co-expression library
Content: the 300 genes whose expression follows the factor's most closely across GTEx samples

Co-expressed genes (300):
KLF5 IRF6 INAVA CDC42BPG ESRP1 GGT6 NIPAL1 CBLC VAV3 TET3 GRHL2 RAPGEFL1 JUP PKP3 STAP2 TRIM29 NECTIN4 CWH43 BNIPL SACK1B ARHGEF5 REEP4 EXPH5 ZNF57 RDH13
SERPINB5 SDC1 SACK1C DSC3 PERP COL17A1 ADGRF4 ZNF750 TP63 SACK1F SDR42E1 LAD1 ZBTB7B PKP1 GJB3 CERS3 TFAP2A PLA2G4F EFNA4 TLCD3A SPINT1 CCDC120 SH2D3A CAPNS2 CAMSAP3
ELL3 IL20RB C19orf33 DEGS2 EVPL KLK11 ACBD3-AS1 IL17RE GPR87 RAB25 SACK1G ETV3 KDF1 ANO9 PLEKHN1 DSP TUFT1 CARD14 PTK6 GJB5 PGLYRP3 POF1B STK24 KLF4 SACK1H
CDCP1 PROM2 KLF3 CDHR1 IL20RA TOP6BL MAPK13 TFAP2C TMEM254 EPHX3 HNRNPA1P33 CTNNBIP1 IQANK1 LYPD3 PPP1R13L SGPL1 PARD6G RCC2 TNS4 OVOL2 ALDH3B2 KRT80 KLC3 SPPL3 BICD2
IPPK GRHL1 IL18 TINCR C6orf132 CRB3 F2RL1 GLTP HES2 GPRIN2 TMEM79 SLC35F2 LINC00640 HMGCR CXADR TGM5 CHMP4C IGSF3 COL7A1 MST1R LTB4R2 LAMB4 PHLDB3 POU2F3 LGALSL
ARHGEF35 NIPAL4 SLC39A2 LYPD6B SBSN EPHB3 C3orf52 RDH12 ABCA12 ZDHHC5 TMPRSS13 EDDM13 FOXN1 IL36R CASZ1 IFFO2 CELSR1 ARHGEF19 ADGRF2P ZNF273 GAN MYCL NECTIN1 DMKN KLK7
LIPM STARD5 RAB38 ACVR1B RHOV HR HOPX LRIT2 DAPL1 RNF43 DGKA ACVR2A SYT8 EIF6 RARG ATP2C2-AS1 SDR9C7 NKPD1 CD164L2 AHNAK2 HS3ST6 ESRP2 OVOL1-AS1 SDR16C5 SLC10A6
NHSL3 WFDC5 ANKRD35 SCEL LTB4R RPS6KB2 VANGL2 ACER1 CDH1 CLDN1 OVOL1 PGAP2 PTPRF VPS36 ATP2C2 EFNA3 KRTDAP LGALS7 KCNK7 CENPP MLIP-IT1 WNT7B ATP6V1C2 PGLYRP4 CHP2
DNMBP DSG1 FERMT1 ELMO3 NCCRP1 CA12 LY6G6C SP6 XKRX SULT2B1 TACSTD2 SPTSSB TMEM45A CYP4F22 GSDMC SGPP2 BPIFC C10orf95 RAB11A KLK8 RELCH CTNND1 GRB7 ALOXE3 MPZL3
PLA2G4E CASP14 AADACL2 NDFIP2 TMEM154 RNF227 DEGS1 KRT10 MAL2 MIR205HG IRX4 MYO5B LINC02560 CD1A GJB4 KRT1 CLEC2A NIPAL2 MINK1 RORA GTF3C2 LIPK TTC39B SERPINB8 DSC1
THEM5 GATA3 LINC01805 VAMP8 KRT5 MARK2 KLRF2 SERPINA12 SLC61A1 UNC93A RHBDL2 KLK5 CPA4 TMEM184A ALOX12B SERPINB7 F11R SLC12A9-AS1 LY6D AMMECR1 RAB27B CRYBG1 LAMB3 PSAPL1 CDCA4
ZDHHC13 PLA2G3 APH1A SEMA3F CAPN1 FAM110A SLURP1 BARD1 TP53AIP1 CDS1 IL36RN SDCBP2 RASSF10 GRHL3 SPTLC3 TNFRSF19 ALS2CL CORO2A TMEM134 PROSER1 CLDN4 LRBA LRP4-AS1 CD207 CYP2R1
